Organism: Danio rerio
Source: Gene Ontology annotations
Aspect: biological process
Evidence codes: IBA biological aspect of ancestor; ISS sequence or structural similarity

Genes annotated directly (4):
- armh3 (armadillo like helical domain containing 3): involved in, ISS
- cdk5rap2 (CDK5 regulatory subunit associated protein 2): involved in, IBA
- pde4dip (phosphodiesterase 4D interacting protein): involved in, IBA
- si:ch73-95l15.5 (si:ch73-95l15.5): involved in, IBA

GO term: regulation of Golgi organization
Any process that modulates the frequency, rate or extent of Golgi organization.
Identifier: GO:1903358
Synonyms: regulation of Golgi organisation
Parent terms: is a regulation of organelle organization
Regulates: regulates Golgi organization
